Organism: Xenopus laevis
Source: Alliance of Genome Resources disease annotations
Evidence codes: IEA electronic annotation

Associated genes (1):
- lmbrd1.L (LMBR1 domain containing 1 L homeolog): implicated via orthology, IEA based on LMBRD1 (Hsa)

Disease: methylmalonic aciduria and homocystinuria type cblF
A methylmalonic acidemia that is characterized by the accumulation of cobalamin in lysosomes which is then unable to synthesize the cofactors adenosylcobalamin (AdoCbl) and methylcobalamin (MeCbl) and that has material basis in homozygous or compound heterozygous mutation in the LMBRD1 gene on chromosome 6q13.
Identifier: DOID:0050717
Synonyms: cblF; cobalamin F deficiency; cobalamin F disease; defect in lysosomal release of cobalamin; MAHCF; Methylmalonic Acidemia and Homocystinuria, CblF Type
Parent terms: is a Methylmalonic Aciduria and Homocystinuria
